RFC1 (Saccharomyces cerevisiae): relations recorded in curated interaction databases

RFC1 interacts with DSN1 (BioGRID) [PMID 21107429]; IMD3 (IntAct/BioGRID) [PMID 16429126]; NAB2 (BioGRID) [PMID 19840948]; RFC2 (IntAct/BioGRID) [PMID 8995429, 11432854, 12390024, 14530260, 15201901, 16429126 and 1 more]; RFC3 (IntAct/BioGRID) [PMID 15201901, 16429126, 16554755]; RFC4 (IntAct/BioGRID) [PMID 11805837, 15201901, 16429126, 16554755]; RFC5 (IntAct/BioGRID) [PMID 11805826, 15201901, 16429126, 16554755]; RRP8 (IntAct) [PMID 16429126]; SSA1 (IntAct) [PMID 19536198]; SSA2 (IntAct) [PMID 19536198]; USO1 (IntAct) [PMID 16429126].
RFC1 is in a complex with RFC2 (IntAct) [PMID 14681455, 15952889]; RFC3 (IntAct) [PMID 14681455, 15952889]; RFC4 (IntAct) [PMID 14681455, 15952889]; RFC5 (IntAct) [PMID 14681455, 15952889].